LINC01508
Homo sapiens, Enrichr library lncHUB lncRNA Co-Expression

Set type: genes whose expression correlates most with the named gene across public RNA-seq samples
Resource: https://amp.pharm.mssm.edu/lnchub/

Genes (100):
- PDZK1 (PDZ domain containing 1)
- COL23A1 (collagen type XXIII alpha 1 chain)
- HNF1B (HNF1 homeobox B)
- TAL2 (TAL bHLH transcription factor 2)
- CMBL (carboxymethylenebutenolidase homolog)
- NRP1 (neuropilin 1)
- BBS12 (Bardet-Biedl syndrome 12)
- CLEC18A (C-type lectin domain family 18 member A)
- SLC17A1 (solute carrier family 17 member 1)
- ACAD11 (acyl-CoA dehydrogenase family member 11)
- ENPEP (glutamyl aminopeptidase)
- DAB2 (DAB adaptor protein 2)
- HOXA4 (homeobox A4)
- TLR3 (toll like receptor 3)
- UGT2A3 (UDP glucuronosyltransferase family 2 member A3)
- PDZK1IP1 (PDZK1 interacting protein 1)
- CLTRN (collectrin, amino acid transport regulator)
- SEC14L6 (SEC14 like lipid binding 6)
- PFKP (phosphofructokinase, platelet)
- CYREN (cell cycle regulator of NHEJ)
- FBXL5 (F-box and leucine rich repeat protein 5)
- FBXO17 (F-box protein 17)
- CRYZ (crystallin zeta)
- COXFA4L2 (cytochrome c oxidase hypoxia associated subunit FA4L2)
- ASPA (aspartoacylase)
- GAL3ST1 (galactose-3-O-sulfotransferase 1)
- NAT8 (N-acetyltransferase 8 (putative))
- TMEM140 (transmembrane protein 140)
- FAM149A (family with sequence similarity 149 member A)
- PREPL (prolyl endopeptidase like)
- TRABD2B (TraB domain containing 2B)
- SLC16A12 (solute carrier family 16 member 12)
- SNX29 (sorting nexin 29)
- ALPK2 (alpha kinase 2)
- CLEC18C (C-type lectin domain family 18 member C)
- SLC28A1 (solute carrier family 28 member 1)
- KANSL1L (KAT8 regulatory NSL complex subunit 1 like)
- BIVM (basic, immunoglobulin-like variable motif containing)
- SLC47A1 (solute carrier family 47 member 1)
- RCBTB2 (RCC1 and BTB domain containing protein 2)
- RIT1 (Ras like without CAAX 1)
- IMPA2 (inositol monophosphatase 2)
- SLC17A3 (solute carrier family 17 member 3)
- SLC37A4 (solute carrier family 37 member 4)
- PRKAA2 (protein kinase AMP-activated catalytic subunit alpha 2)
- ITM2B (integral membrane protein 2B)
- FLT1 (fms related receptor tyrosine kinase 1)
- SLC6A13 (solute carrier family 6 member 13)
- EXOC3L2 (exocyst complex component 3 like 2)
- ENPP3 (ectonucleotide pyrophosphatase/phosphodiesterase 3)
- SEMA5B (semaphorin 5B)
- SLCO4C1 (solute carrier organic anion transporter family member 4C1)
- EPB41L4A (erythrocyte membrane protein band 4.1 like 4A)
- GLB1L (galactosidase beta 1 like)
- ZNF395 (zinc finger protein 395)
- TCN2 (transcobalamin 2)
- ALDH1A1 (aldehyde dehydrogenase 1 family member A1)
- TINAG (tubulointerstitial nephritis antigen)
- IKBIP (IKBKB interacting protein)
- PKHD1 (PKHD1 ciliary IPT domain containing fibrocystin/polyductin)
- PPP2R3A (protein phosphatase 2 regulatory subunit B''alpha)
- BICC1 (BicC family RNA binding protein 1)
- POFUT4 (protein O-fucosyltransferase 4)
- GALNT14 (polypeptide N-acetylgalactosaminyltransferase 14)
- CFAP96 (cilia and flagella associated protein 96)
- HILPDA (hypoxia inducible lipid droplet associated)
- CDK18 (cyclin dependent kinase 18)
- ARHGAP24 (Rho GTPase activating protein 24)
- DARS1 (aspartyl-tRNA synthetase 1)
- LRP2 (LDL receptor related protein 2)
- CLEC18B (C-type lectin domain family 18 member B)
- TM4SF18 (transmembrane 4 L six family member 18)
- NPHP3-ACAD11 (NPHP3-ACAD11 readthrough (NMD candidate))
- PTH2R (parathyroid hormone 2 receptor)
- VCAM1 (vascular cell adhesion molecule 1)
- BNIP3 (BCL2 interacting protein 3)
- PLIN2 (perilipin 2)
- ARHGEF28 (Rho guanine nucleotide exchange factor 28)
- EGLN3 (egl-9 family hypoxia inducible factor 3)
- QRFPR (pyroglutamylated RFamide peptide receptor)
- ANGPTL4 (angiopoietin like 4)
- CNDP2 (carnosine dipeptidase 2)
- BLOC1S5 (biogenesis of lysosomal organelles complex 1 subunit 5)
- TNIP1 (TNFAIP3 interacting protein 1)
- ADSS1 (adenylosuccinate synthase 1)
- KRABD3 (KRAB domain containing 3)
- CDH6 (cadherin 6)
- SLC22A2 (solute carrier family 22 member 2)
- CCDC198 (coiled-coil domain containing 198)
- TMEM139 (transmembrane protein 139)
- LYG1 (lysozyme g1)
- TSPAN12 (tetraspanin 12)
- SLC22A11 (solute carrier family 22 member 11)
- SLC3A1 (solute carrier family 3 member 1)
- TMEM37 (transmembrane protein 37)
- FBXO16 (F-box protein 16)
- ESM1 (endothelial cell specific molecule 1)
- FAM13A (family with sequence similarity 13 member A)
- AGBL3 (AGBL carboxypeptidase 3)
- SLC16A4 (solute carrier family 16 member 4)
